LINC01897
Homo sapiens, Enrichr library lncHUB lncRNA Co-Expression

Set type: genes whose expression correlates most with the named gene across public RNA-seq samples
Resource: https://amp.pharm.mssm.edu/lnchub/

Genes (100):
- ABCD1 (ATP binding cassette subfamily D member 1)
- ABL2 (ABL proto-oncogene 2, non-receptor tyrosine kinase)
- AKT1S1 (AKT1 substrate 1)
- ALKAL1 (ALK and LTK ligand 1)
- ALPI (alkaline phosphatase, intestinal)
- ASCL3 (achaete-scute family bHLH transcription factor 3)
- ATP2A3 (ATPase sarcoplasmic/endoplasmic reticulum Ca2+ transporting 3)
- BMX (BMX non-receptor tyrosine kinase)
- CACYBP (calcyclin binding protein)
- CALHM1 (calcium homeostasis modulator 1)
- CALHM3 (calcium homeostasis modulator 3)
- CCDC102B (coiled-coil domain containing 102B)
- CCL8 (C-C motif chemokine ligand 8)
- CDKAL1 (CDKAL1 threonylcarbamoyladenosine tRNA methylthiotransferase)
- CEBPA (CCAAT enhancer binding protein alpha)
- CLEC20A (C-type lectin domain containing 20A)
- CMTM2 (CKLF like MARVEL transmembrane domain containing 2)
- CMTM3 (CKLF like MARVEL transmembrane domain containing 3)
- COL10A1 (collagen type X alpha 1 chain)
- CPTP (ceramide-1-phosphate transfer protein)
- CTHRC1 (collagen triple helix repeat containing 1)
- DPP9 (dipeptidyl peptidase 9)
- DPY19L2 (dpy-19 like 2)
- ENTREP3 (endosomal transmembrane epsin interactor 3)
- EVA1B (eva-1 homolog B)
- F8A1 (coagulation factor VIII associated 1)
- F8A2 (coagulation factor VIII associated 2)
- FGF12 (fibroblast growth factor 12)
- FGF5 (fibroblast growth factor 5)
- FOSL1 (FOS like 1, AP-1 transcription factor subunit)
- FOXI1 (forkhead box I1)
- FTL (ferritin light chain)
- FXYD5 (FXYD domain containing ion transport regulator 5)
- G0S2 (G0/G1 switch 2)
- GNAT3 (G protein subunit alpha transducin 3)
- GRK5 (G protein-coupled receptor kinase 5)
- GUCA1A (guanylate cyclase activator 1A)
- HMGA1 (high mobility group AT-hook 1)
- HOXC9 (homeobox C9)
- IL12A (interleukin 12A)
- IL37 (interleukin 37)
- IMP4 (IMP U3 small nucleolar ribonucleoprotein 4)
- INSRR (insulin receptor related receptor)
- ITGBL1 (integrin subunit beta like 1)
- KCNA10 (potassium voltage-gated channel subfamily A member 10)
- KCNH2 (potassium voltage-gated channel subfamily H member 2)
- KLF16 (KLF transcription factor 16)
- KYNU (kynureninase)
- LRFN4 (leucine rich repeat and fibronectin type III domain containing 4)
- LRRC15 (leucine rich repeat containing 15)
- MELTF (melanotransferrin)
- METTL13 (methyltransferase 13, eEF1A N-terminus and K55)
- MFSD2B (MFSD2 lysolipid transporter B, sphingolipid)
- MMP14 (matrix metallopeptidase 14)
- MPG (N-methylpurine DNA glycosylase)
- MRGPRX4 (MAS related GPR family member X4)
- MRPS2 (mitochondrial ribosomal protein S2)
- MSANTD3 (Myb/SANT DNA binding domain containing 3)
- NAXE (NAD(P)HX epimerase)
- NECTIN2 (nectin cell adhesion molecule 2)
- NIFK (nucleolar protein interacting with the FHA domain of MKI67)
- NPEPL1 (aminopeptidase like 1)
- NTSR1 (neurotensin receptor 1)
- OR14A16 (olfactory receptor family 14 subfamily A member 16)
- OR8G1 (olfactory receptor family 8 subfamily G member 1)
- PEDS1-UBE2V1 (PEDS1-UBE2V1 readthrough)
- PGP (phosphoglycolate phosphatase)
- PLAUR (plasminogen activator, urokinase receptor)
- PLOD3 (procollagen-lysine,2-oxoglutarate 5-dioxygenase 3)
- POLR3G (RNA polymerase III subunit G)
- POU2AF2 (POU class 2 homeobox associating factor 2)
- POU2AF3 (POU class 2 homeobox associating factor 3)
- POU2F3 (POU class 2 homeobox 3)
- PPP1R18 (protein phosphatase 1 regulatory subunit 18)
- PRDM13 (PR/SET domain 13)
- PTPN18 (protein tyrosine phosphatase non-receptor type 18)
- QSOX1 (quiescin sulfhydryl oxidase 1)
- RAB13 (RAB13, member RAS oncogene family)
- RHOXF2 (Rhox homeobox family member 2)
- RHOXF2B (Rhox homeobox family member 2B)
- RIOX1 (ribosomal oxygenase 1)
- RRP36 (ribosomal RNA processing 36)
- RXYLT1 (ribitol xylosyltransferase 1)
- S100A4 (S100 calcium binding protein A4)
- SEMA7A (semaphorin 7A (JohnMiltonHagen blood group))
- SH2D6 (SH2 domain containing 6)
- SH3BGRL3 (SH3 domain binding glutamate rich protein like 3)
- SIGLEC15 (sialic acid binding Ig like lectin 15)
- SLC20A1 (solute carrier family 20 member 1)
- SPATA16 (spermatogenesis associated 16)
- SPHK1 (sphingosine kinase 1)
- STX16-NPEPL1 (STX16-NPEPL1 readthrough (NMD candidate))
- TAS1R3 (taste 1 receptor member 3)
- TMEM158 (transmembrane protein 158)
- TNN (tenascin N)
- TRIM11 (tripartite motif containing 11)
- UBE2M (ubiquitin conjugating enzyme E2 M)
- UBE2V1 (ubiquitin conjugating enzyme E2 V1)
- VIM (vimentin)
- ZNF668 (zinc finger protein 668)
